# Foxa3 (forkhead box A3)

Organism: Mus musculus
Source: TFLink, small-scale evidence

Targets (1):
- Cdx2 (caudal type homeobox 2): inferred by curator [TRRUST]; PMID 29087512, 11875002
